Organism: Macaca mulatta
Source: Gene Ontology annotations
Aspect: molecular function
Evidence codes: IEA electronic annotation

Genes annotated directly (2):
- CCL5 (C-C motif chemokine ligand 5): enables, IEA
- CCL7 (C-C motif chemokine ligand 7): enables, IEA

GO term: CCR1 chemokine receptor binding
Binding to a CCR1 chemokine receptor.
Identifier: GO:0031726
Synonyms: macrophage inflammatory protein-1 alpha receptor binding
Parent terms: is a CCR chemokine receptor binding
